Gene list: PMC3227962 F5
Species: Homo sapiens
Database: Enrichr library PFOCR Pathways 2023
Study: PMC3227962
Set type: genes read from a pathway figure of a published paper
Resource: https://pfocr.wikipathways.org/

Genes (9):
PAK2, MTOR, SMAD3, RHO, SMAD7, ROCK1, SMAD4, SMAD2, RHOA
